Neurodevelopmental Disorder with Impaired Speech and Hyperkinetic Movements
Rattus norvegicus, Rat Genome Database disease ontology annotations

Neurodevelopmental disorder with impaired speech and hyperkinetic movements (NEDISHM) is an autosomal recessive disorder characterized by global developmental delay apparent in infancy. Most patients have mildly delayed walking, speech and language delay, and a hyperkinetic movement disorder with dystonia, tremor, ataxia, or chorea. Some may develop seizures that tend to abate. NEDISHM is caused by homozygous or compound heterozygous mutation in the ZNF142 gene on chromosome 2q35. (OMIM)

Identifier: DOID:9000239
Synonyms: NEDISHM; ZNF142-related condition
Parent terms: is a Hyperkinesis; is a Neurodevelopmental Disorders; is a speech disorder
Evidence codes: ISO sequence orthology

Genes annotated directly (1):
- Zfp142 (zinc finger protein 142): ISO from OMIM; ISO from ClinVar PMID:25741868
